Relations of Homo sapiens C1orf131 in MSigDB transcription factor motif sets, through Pathway Commons

C1orf131 has its expression controlled by FOXA1.